Organism: Escherichia coli K-12
Source: Gene Ontology annotations
Aspect: molecular function
Evidence codes: IDA direct assay; IEA electronic annotation; IMP mutant phenotype

Genes annotated directly (2):
- ada (DNA-binding transcriptional dual regulator/DNA repair protein Ada): enables, IDA PMID:2987251; IEA
- ogt (methylated-DNA--): enables, IMP PMID:1520330; IDA PMID:2685744; IDA PMID:3290202; IEA

GO term: methylated-DNA-[protein]-cysteine S-methyltransferase activity
Catalysis of the reaction: DNA (containing 6-O-methylguanine) + (protein)-L-cysteine = DNA (without 6-O-methylguanine) + protein S-methyl-L-cysteine.
Identifier: GO:0003908
Synonyms: DNA-6-O-methylguanine:[protein]-L-cysteine S-methyltransferase activity; MGMT
Parent terms: is a S-methyltransferase activity; is a protein methyltransferase activity
